Organism: Canis lupus familiaris
Source: Gene Ontology annotations
Aspect: biological process
Evidence codes: IEA electronic annotation

Genes annotated directly (1):
- BUB1 (BUB1 mitotic checkpoint serine/threonine kinase): involved in, IEA

GO term: positive regulation of maintenance of mitotic sister chromatid cohesion, centromeric
Any process that activates or increases the frequency, rate or extent of maintenance of mitotic sister chromatid cohesion in the centromeric region.
Identifier: GO:2000720
Synonyms: positive regulation of maintenance of centromeric mitotic sister chromatin cohesion; positive regulation of maintenance of mitotic sister chromatin cohesion at centromere; positive regulation of maintenance of sister chromatin cohesion at centromere at mitosis
Parent terms: is a positive regulation of maintenance of mitotic sister chromatid cohesion; is a regulation of maintenance of mitotic sister chromatid cohesion, centromeric
Regulates: positively regulates maintenance of mitotic sister chromatid cohesion, centromeric
